lentigo
Homo sapiens, Harmonizome dataset GeneRIF Biological Term Annotations

Set type: biological term
Association: gene-biological term associations from literature-supported statements describing functions of genes
Measurement: association by literature curation

Genes (8):
- FGFR3 (fibroblast growth factor receptor 3)
- HPSE (heparanase)
- KITLG (KIT ligand)
- MITF (melanocyte inducing transcription factor)
- MLANA (melan-A)
- MMP2 (matrix metallopeptidase 2)
- MMP9 (matrix metallopeptidase 9)
- PIK3CA (phosphatidylinositol-4,5-bisphosphate 3-kinase catalytic subunit alpha)
